microRNA set: deoxyribonuclease I activity (GO:0004530)
Species: Mus musculus
Database: miEAA, GO Annotations indirect mature

microRNAs (6):
mmu-miR-124-5p mmu-miR-136-5p mmu-miR-181a-5p mmu-miR-466q mmu-miR-5126 mmu-miR-541-5p
